GO term: aldehyde dehydrogenase [NAD(P)+] activity
Species: Xenopus laevis
Database: Gene Ontology annotations
Description: Catalysis of the reaction: an aldehyde + NAD(P)+ + H2O = an acid + NAD(P)H + H+.
Identifier: GO:0004030
Parent terms: is a oxidoreductase activity, acting on the aldehyde or oxo group of donors, NAD or NADP as acceptor
Child terms with annotated genes: aldehyde dehydrogenase (NAD+) activity (14); L-aminoadipate-semialdehyde dehydrogenase [NAD(P)+] activity (2)
Aspect: molecular function
Evidence codes: IEA electronic annotation

Genes annotated directly (2):
- aldh1a3.L (aldehyde dehydrogenase 1 family member A3 L homeolog): enables, IEA
- aldh1a3.S (aldehyde dehydrogenase 1 family member A3 S homeolog): enables, IEA

Further genes annotated to more specific terms (12):
- aldh5a1.L (aldehyde dehydrogenase 5 family member A1 L homeolog)
- aldh9a1.S (aldehyde dehydrogenase 9 family member A1 S homeolog)
- aldh1a1.S (aldehyde dehydrogenase 1 family member A1 S homeolog)
- aldh4a1.L (aldehyde dehydrogenase 4 family member A1 L homeolog)
- aldh2.L (aaldehyde dehydrogenase 2 family member L homeolog)
- aldh1b1.L (aldehyde dehydrogenase 1 family member B1 L homeolog)
- aldh1a2.L (aldehyde dehydrogenase 1 family member A2 L homeolog)
- aldh3a2.S (aldehyde dehydrogenase 3 family member A2 S homeolog)
- aldh5a1.S (aldehyde dehydrogenase 5 family member A1 S homeolog)
- aldh7a1.S (aldehyde dehydrogenase 7 family member A1 S homeolog)
- aldh7a1.L (aldehyde dehydrogenase 7 family member A1 L homeolog)
- aldh3a2.L (aldehyde dehydrogenase 3 family member A2 L homeolog)
